# GLS1 Inhibitor

Organism: Homo sapiens
Source: Probes & Drugs

Targets (6):
- TACR1 (tachykinin receptor 1): biochemical pActivity 4.15
- OPRM1 (opioid receptor mu 1): biochemical pActivity 4.22
- GLS (glutaminase): biochemical pActivity 7.67
- HTR2B (5-hydroxytryptamine receptor 2B): biochemical pActivity 4.89
- SLC6A2 (solute carrier family 6 member 2): biochemical pActivity 5.28
- SLC6A3 (solute carrier family 6 member 3): biochemical pActivity 4.21
